microRNA set: Ketone body metabolism
Species: Homo sapiens
Database: miEAA, miRPathDB Reactome mature

microRNAs (1):
hsa-miR-589-3p
